aspartate:glutamate, proton antiporter activity
Homo sapiens, Gene Ontology annotations

Enables the transfer of a solute or solutes from one side of a membrane to the other according to the reaction: H+(out) + L-aspartate(in) + L-glutamate(out) = H+(in) + L-aspartate(out) + L-glutamate(in).

Identifier: GO:0000515
Parent terms: is a L-aspartate transmembrane transporter activity; is a L-glutamate:proton antiporter activity
Aspect: molecular function
Evidence codes: EXP inferred from experiment; IDA direct assay; IEA electronic annotation

Genes annotated directly (2):
- SLC25A12 (solute carrier family 25 member 12): enables, IDA (occurs in mitochondrial inner membrane) PMID:11566871; EXP PMID:19641205; IDA PMID:24515575; EXP PMID:38945283; 1 more
- SLC25A13 (solute carrier family 25 member 13): enables, IDA (occurs in mitochondrial inner membrane) PMID:11566871; EXP PMID:38945283
